Organism: Danio rerio
Source: Gene Ontology annotations
Aspect: molecular function
Evidence codes: IBA biological aspect of ancestor

Genes annotated directly: enables, IBA (5):
- cnga1a (cyclic nucleotide gated channel subunit alpha 1a)
- cnga3b
- cnga4 (cyclic nucleotide gated channel subunit alpha 4)
- cnga3a (cyclic nucleotide gated channel subunit alpha 3a)
- cngb3.2 (cyclic nucleotide gated channel subunit beta 3, tandem duplicate 2)

GO term: intracellularly cGMP-activated cation channel activity
Enables the transmembrane transfer of a cation by a channel that opens when intracellular cGMP has been bound by the channel complex or one of its constituent parts.
Identifier: GO:0005223
Synonyms: intracellular cGMP activated cation channel activity; intracellular cGMP-activated cation channel activity
Parent terms: is a intracellularly cyclic nucleotide-activated monoatomic cation channel activity
